# clathrin binding (GO:0030276)

Organism: Homo sapiens
Source: miEAA, GO Annotations indirect mature

microRNAs (534):
hsa-let-7a-5p, hsa-let-7b-3p, hsa-let-7b-5p, hsa-let-7c-5p, hsa-let-7d-5p, hsa-let-7e-5p, hsa-let-7f-5p, hsa-let-7g-5p, hsa-let-7i-5p, hsa-miR-1-3p, hsa-miR-100-3p, hsa-miR-105-5p, hsa-miR-106a-5p, hsa-miR-106b-5p, hsa-miR-10b-5p, hsa-miR-1184, hsa-miR-1205, hsa-miR-1207-5p, hsa-miR-1224-3p, hsa-miR-1227-5p, hsa-miR-1236-3p, hsa-miR-124-3p, hsa-miR-1249-5p, hsa-miR-1252-5p, hsa-miR-1253,
hsa-miR-125a-3p, hsa-miR-125b-2-3p, hsa-miR-126-3p, hsa-miR-1266-3p, hsa-miR-127-5p, hsa-miR-1277-5p, hsa-miR-128-1-5p, hsa-miR-128-2-5p, hsa-miR-128-3p, hsa-miR-129-5p, hsa-miR-1296-3p, hsa-miR-130b-3p, hsa-miR-130b-5p, hsa-miR-133a-3p, hsa-miR-134-3p, hsa-miR-1343-3p, hsa-miR-138-2-3p, hsa-miR-139-3p, hsa-miR-139-5p, hsa-miR-142-3p, hsa-miR-143-3p, hsa-miR-143-5p, hsa-miR-145-5p, hsa-miR-146a-5p, hsa-miR-1470,
hsa-miR-148b-3p, hsa-miR-150-5p, hsa-miR-155-3p, hsa-miR-155-5p, hsa-miR-15a-5p, hsa-miR-15b-5p, hsa-miR-16-5p, hsa-miR-17-3p, hsa-miR-17-5p, hsa-miR-181a-5p, hsa-miR-182-5p, hsa-miR-1827, hsa-miR-183-3p, hsa-miR-185-5p, hsa-miR-186-3p, hsa-miR-188-5p, hsa-miR-1909-3p, hsa-miR-190a-3p, hsa-miR-195-5p, hsa-miR-196a-5p, hsa-miR-1972, hsa-miR-19a-3p, hsa-miR-19b-3p, hsa-miR-202-3p, hsa-miR-203a-3p,
hsa-miR-204-3p, hsa-miR-204-5p, hsa-miR-205-3p, hsa-miR-205-5p, hsa-miR-2053, hsa-miR-20a-5p, hsa-miR-20b-5p, hsa-miR-21-5p, hsa-miR-210-5p, hsa-miR-211-5p, hsa-miR-2115-5p, hsa-miR-212-5p, hsa-miR-214-3p, hsa-miR-214-5p, hsa-miR-218-1-3p, hsa-miR-218-5p, hsa-miR-219a-2-3p, hsa-miR-219b-3p, hsa-miR-22-3p, hsa-miR-222-3p, hsa-miR-223-5p, hsa-miR-224-5p, hsa-miR-2276-3p, hsa-miR-2278, hsa-miR-2355-5p,
hsa-miR-23a-3p, hsa-miR-25-3p, hsa-miR-26a-1-3p, hsa-miR-26a-2-3p, hsa-miR-26a-5p, hsa-miR-26b-5p, hsa-miR-27b-3p, hsa-miR-296-5p, hsa-miR-297, hsa-miR-301a-3p, hsa-miR-301a-5p, hsa-miR-301b-5p, hsa-miR-302a-3p, hsa-miR-302b-3p, hsa-miR-302c-3p, hsa-miR-302d-3p, hsa-miR-302e, hsa-miR-3065-5p, hsa-miR-3074-5p, hsa-miR-30a-3p, hsa-miR-30a-5p, hsa-miR-30b-5p, hsa-miR-30c-5p, hsa-miR-30d-3p, hsa-miR-30d-5p,
hsa-miR-30e-3p, hsa-miR-30e-5p, hsa-miR-31-5p, hsa-miR-3120-3p, hsa-miR-3120-5p, hsa-miR-3121-3p, hsa-miR-3125, hsa-miR-3129-3p, hsa-miR-3130-3p, hsa-miR-3140-5p, hsa-miR-3147, hsa-miR-3148, hsa-miR-3150b-3p, hsa-miR-3151-5p, hsa-miR-3153, hsa-miR-3154, hsa-miR-3158-5p, hsa-miR-3161, hsa-miR-3163, hsa-miR-3171, hsa-miR-3175, hsa-miR-3179, hsa-miR-3187-3p, hsa-miR-3190-5p, hsa-miR-3192-5p,
hsa-miR-3194-5p, hsa-miR-32-3p, hsa-miR-32-5p, hsa-miR-3202, hsa-miR-324-5p, hsa-miR-329-3p, hsa-miR-331-3p, hsa-miR-335-5p, hsa-miR-338-3p, hsa-miR-342-3p, hsa-miR-342-5p, hsa-miR-345-3p, hsa-miR-346, hsa-miR-34a-5p, hsa-miR-3616-5p, hsa-miR-3619-5p, hsa-miR-362-3p, hsa-miR-3620-3p, hsa-miR-363-3p, hsa-miR-3660, hsa-miR-3665, hsa-miR-367-3p, hsa-miR-3675-3p, hsa-miR-3685, hsa-miR-3688-5p,
hsa-miR-3689d, hsa-miR-3714, hsa-miR-371a-5p, hsa-miR-371b-5p, hsa-miR-372-3p, hsa-miR-372-5p, hsa-miR-373-3p, hsa-miR-373-5p, hsa-miR-374b-5p, hsa-miR-375-3p, hsa-miR-377-3p, hsa-miR-378a-5p, hsa-miR-382-5p, hsa-miR-3911, hsa-miR-3915, hsa-miR-3916, hsa-miR-3919, hsa-miR-3924, hsa-miR-3926, hsa-miR-3928-3p, hsa-miR-3928-5p, hsa-miR-3929, hsa-miR-3934-5p, hsa-miR-3941, hsa-miR-3943,
hsa-miR-3973, hsa-miR-421, hsa-miR-423-5p, hsa-miR-424-5p, hsa-miR-4258, hsa-miR-4260, hsa-miR-4270, hsa-miR-4272, hsa-miR-4277, hsa-miR-4282, hsa-miR-4288, hsa-miR-4306, hsa-miR-4307, hsa-miR-4311, hsa-miR-4313, hsa-miR-4325, hsa-miR-4328, hsa-miR-4425, hsa-miR-4434, hsa-miR-4435, hsa-miR-4436b-3p, hsa-miR-4437, hsa-miR-4441, hsa-miR-4446-5p, hsa-miR-4452,
hsa-miR-4454, hsa-miR-4455, hsa-miR-4458, hsa-miR-4476, hsa-miR-4478, hsa-miR-448, hsa-miR-4481, hsa-miR-4487, hsa-miR-449b-3p, hsa-miR-4500, hsa-miR-4514, hsa-miR-4516, hsa-miR-4524a-5p, hsa-miR-4524b-5p, hsa-miR-4525, hsa-miR-4526, hsa-miR-455-3p, hsa-miR-4632-5p, hsa-miR-4635, hsa-miR-4643, hsa-miR-4644, hsa-miR-4646-5p, hsa-miR-4649-3p, hsa-miR-4651, hsa-miR-4655-5p,
hsa-miR-4659a-3p, hsa-miR-4659b-3p, hsa-miR-466, hsa-miR-4664-5p, hsa-miR-4667-3p, hsa-miR-4668-5p, hsa-miR-4672, hsa-miR-4674, hsa-miR-4678, hsa-miR-4680-3p, hsa-miR-4684-5p, hsa-miR-4688, hsa-miR-4690-5p, hsa-miR-4691-3p, hsa-miR-4692, hsa-miR-4693-3p, hsa-miR-4699-3p, hsa-miR-4701-5p, hsa-miR-4707-3p, hsa-miR-4707-5p, hsa-miR-4710, hsa-miR-4711-3p, hsa-miR-4719, hsa-miR-4722-5p, hsa-miR-4728-3p,
hsa-miR-4731-5p, hsa-miR-4732-5p, hsa-miR-4742-5p, hsa-miR-4745-5p, hsa-miR-4747-5p, hsa-miR-4753-3p, hsa-miR-4755-3p, hsa-miR-4755-5p, hsa-miR-4756-3p, hsa-miR-4757-5p, hsa-miR-4760-3p, hsa-miR-4763-3p, hsa-miR-4768-3p, hsa-miR-4768-5p, hsa-miR-4770, hsa-miR-4772-3p, hsa-miR-4775, hsa-miR-4780, hsa-miR-4784, hsa-miR-4786-3p, hsa-miR-4789-3p, hsa-miR-4789-5p, hsa-miR-4793-3p, hsa-miR-4795-5p, hsa-miR-4796-3p,
hsa-miR-4798-5p, hsa-miR-483-5p, hsa-miR-485-5p, hsa-miR-486-3p, hsa-miR-490-3p, hsa-miR-493-5p, hsa-miR-497-5p, hsa-miR-4999-3p, hsa-miR-5003-3p, hsa-miR-5003-5p, hsa-miR-5006-3p, hsa-miR-5007-3p, hsa-miR-501-3p, hsa-miR-5010-5p, hsa-miR-5011-5p, hsa-miR-502-3p, hsa-miR-503-5p, hsa-miR-505-3p, hsa-miR-5089-5p, hsa-miR-510-3p, hsa-miR-511-3p, hsa-miR-512-3p, hsa-miR-513b-3p, hsa-miR-513b-5p, hsa-miR-516a-3p,
hsa-miR-516b-3p, hsa-miR-518a-5p, hsa-miR-5192, hsa-miR-5196-5p, hsa-miR-519d-3p, hsa-miR-520a-3p, hsa-miR-520b-3p, hsa-miR-520c-3p, hsa-miR-520d-3p, hsa-miR-520e-3p, hsa-miR-520f-3p, hsa-miR-520g-3p, hsa-miR-520h, hsa-miR-526b-3p, hsa-miR-532-3p, hsa-miR-544a, hsa-miR-545-5p, hsa-miR-548ac, hsa-miR-548ae-3p, hsa-miR-548ah-3p, hsa-miR-548aj-3p, hsa-miR-548am-3p, hsa-miR-548an, hsa-miR-548ao-5p, hsa-miR-548aq-3p,
hsa-miR-548ax, hsa-miR-548bb-3p, hsa-miR-548d-3p, hsa-miR-548h-3p, hsa-miR-548j-3p, hsa-miR-548m, hsa-miR-548s, hsa-miR-548x-3p, hsa-miR-548z, hsa-miR-5583-5p, hsa-miR-5585-5p, hsa-miR-5587-3p, hsa-miR-5589-5p, hsa-miR-567, hsa-miR-5683, hsa-miR-569, hsa-miR-5703, hsa-miR-573, hsa-miR-574-5p, hsa-miR-582-3p, hsa-miR-582-5p, hsa-miR-583, hsa-miR-584-3p, hsa-miR-586, hsa-miR-588,
hsa-miR-603, hsa-miR-606, hsa-miR-6077, hsa-miR-608, hsa-miR-6088, hsa-miR-609, hsa-miR-6134, hsa-miR-614, hsa-miR-615-3p, hsa-miR-616-5p, hsa-miR-619-5p, hsa-miR-623, hsa-miR-627-3p, hsa-miR-628-5p, hsa-miR-632, hsa-miR-634, hsa-miR-636, hsa-miR-640, hsa-miR-642a-3p, hsa-miR-642a-5p, hsa-miR-642b-3p, hsa-miR-646, hsa-miR-6499-3p, hsa-miR-6506-5p, hsa-miR-651-3p,
hsa-miR-6510-5p, hsa-miR-6515-3p, hsa-miR-6516-5p, hsa-miR-656-5p, hsa-miR-665, hsa-miR-670-5p, hsa-miR-6719-3p, hsa-miR-6721-5p, hsa-miR-6722-3p, hsa-miR-6729-3p, hsa-miR-6730-3p, hsa-miR-6731-3p, hsa-miR-6731-5p, hsa-miR-6733-5p, hsa-miR-6735-5p, hsa-miR-6737-5p, hsa-miR-6739-5p, hsa-miR-6742-3p, hsa-miR-6742-5p, hsa-miR-6743-3p, hsa-miR-6743-5p, hsa-miR-6744-3p, hsa-miR-6747-3p, hsa-miR-6747-5p, hsa-miR-6748-3p,
hsa-miR-6748-5p, hsa-miR-6752-3p, hsa-miR-6754-5p, hsa-miR-6756-5p, hsa-miR-6759-5p, hsa-miR-6760-5p, hsa-miR-6762-5p, hsa-miR-6763-3p, hsa-miR-6766-5p, hsa-miR-6770-5p, hsa-miR-6772-5p, hsa-miR-6777-5p, hsa-miR-6778-3p, hsa-miR-6780a-3p, hsa-miR-6780b-3p, hsa-miR-6783-3p, hsa-miR-6784-5p, hsa-miR-6790-3p, hsa-miR-6791-3p, hsa-miR-6793-5p, hsa-miR-6795-3p, hsa-miR-6795-5p, hsa-miR-6797-5p, hsa-miR-6798-5p, hsa-miR-6799-5p,
hsa-miR-6801-3p, hsa-miR-6804-5p, hsa-miR-6806-3p, hsa-miR-6808-5p, hsa-miR-6809-3p, hsa-miR-6809-5p, hsa-miR-6810-3p, hsa-miR-6812-5p, hsa-miR-6813-3p, hsa-miR-6815-5p, hsa-miR-6817-3p, hsa-miR-6819-5p, hsa-miR-6821-3p, hsa-miR-6825-5p, hsa-miR-6826-3p, hsa-miR-6829-3p, hsa-miR-6832-3p, hsa-miR-6833-3p, hsa-miR-6836-3p, hsa-miR-6838-5p, hsa-miR-6841-3p, hsa-miR-6845-3p, hsa-miR-6845-5p, hsa-miR-6849-3p, hsa-miR-6851-5p,
hsa-miR-6852-5p, hsa-miR-6856-3p, hsa-miR-6858-3p, hsa-miR-6859-5p, hsa-miR-6865-5p, hsa-miR-6866-3p, hsa-miR-6867-5p, hsa-miR-6873-3p, hsa-miR-6875-3p, hsa-miR-6876-5p, hsa-miR-6878-3p, hsa-miR-6878-5p, hsa-miR-6879-5p, hsa-miR-6884-5p, hsa-miR-6887-3p, hsa-miR-6887-5p, hsa-miR-6888-3p, hsa-miR-6889-5p, hsa-miR-6893-5p, hsa-miR-7106-5p, hsa-miR-7108-3p, hsa-miR-7109-5p, hsa-miR-711, hsa-miR-7110-3p, hsa-miR-7152-5p,
hsa-miR-7159-5p, hsa-miR-7160-3p, hsa-miR-7160-5p, hsa-miR-7162-3p, hsa-miR-7162-5p, hsa-miR-744-5p, hsa-miR-760, hsa-miR-761, hsa-miR-764, hsa-miR-765, hsa-miR-7703, hsa-miR-7843-3p, hsa-miR-7843-5p, hsa-miR-7847-3p, hsa-miR-7851-3p, hsa-miR-7853-5p, hsa-miR-7855-5p, hsa-miR-8064, hsa-miR-8075, hsa-miR-8085, hsa-miR-8485, hsa-miR-874-5p, hsa-miR-877-3p, hsa-miR-889-3p, hsa-miR-9-5p,
hsa-miR-92a-2-5p, hsa-miR-92a-3p, hsa-miR-92b-3p, hsa-miR-93-5p, hsa-miR-939-3p, hsa-miR-940, hsa-miR-95-5p, hsa-miR-98-5p, hsa-miR-99a-5p
